# opisthorchiasis

Organism: Saccharomyces cerevisiae S288C
Source: Alliance of Genome Resources disease annotations
Evidence codes: IEA electronic annotation

A parasitic helminthiasis infectious disease that involves parasitic infection of the liver, pancreas and gall bladder by Opisthorchis viverrini or Opisthorchis felineus. The symptoms include dyspepsia, abdominal pain, diarrhea, constipation, hepatomegaly, cholangitis, cholecystitis, and cholangiocarcinoma.

Associated genes (1):
- ARP3 (actin-related protein 3): implicated via orthology, IEA based on ACTR3 (Hsa)

Identifier: DOID:13768
Synonyms: infection by Opisthorchis; opisthorchiases
Parent terms: is a gallbladder disease; is a pancreas disease; is a liver disease; is a fasciolopsiasis
